A130010J15Rik
Mus musculus, miEAA, miRTarBase mature

microRNAs (14):
mmu-miR-1195, mmu-miR-1264-3p, mmu-miR-1955-3p, mmu-miR-212-5p, mmu-miR-3062-5p, mmu-miR-3087-3p, mmu-miR-3089-5p, mmu-miR-3470b, mmu-miR-369-3p, mmu-miR-374b-5p, mmu-miR-466l-3p, mmu-miR-466n-3p, mmu-miR-669f-3p, mmu-miR-669m-3p
